Lavendustin A
Homo sapiens, DSigDB

Evidence: PubChem bioassay activity

Targets (6):
- EHMT2 (euchromatic histone lysine methyltransferase 2): Potency 2.2387 uM
- IDH1 (isocitrate dehydrogenase (NADP(+)) 1)
- MAPT (microtubule associated protein tau): Potency 17.7828 uM
- POLK (DNA polymerase kappa): Potency 11.2202 uM; Potency 28.1838 uM
- TDP1 (tyrosyl-DNA phosphodiesterase 1): Potency 20.5962 uM
- VDR (vitamin D receptor): Potency 50.1187 uM
